# hypertrophic cardiomyopathy 13

Organism: Homo sapiens
Source: GenCC gene-disease validity submissions

Genes (1):
- TNNC1 (troponin C1, slow skeletal and cardiac type): strong (autosomal dominant, Labcorp Genetics (formerly Invitae)) PMID:18572189 PMID:19439414; strong (autosomal dominant, PanelApp Australia) PMID:8572189 PMID:11385718; definitive (autosomal dominant, G2P) PMID:11385718 PMID:18572189

Identifier: MONDO:0013195
